chlorophyll catabolite transmembrane transporter activity
Arabidopsis thaliana, Gene Ontology annotations

Enables the directed movement of chlorophyll catabolites such as non-fluorescent chlorophyll catabolites (NCCs), from one side of a membrane to the other.

Identifier: GO:0010290
Parent terms: is a transmembrane transporter activity
Aspect: molecular function
Evidence codes: IDA direct assay

Genes annotated directly (1):
- ABCC3 (multidrug resistance-associated protein 3): enables, IDA PMID:9681016
